ARPC4-TTLL3 (Homo sapiens): relations recorded in curated interaction databases

ARPC4-TTLL3 interacts with NXF1 (BioGRID) [PMID 22658674]; TRIM25 (BioGRID) [PMID 29117863].